Organism: Homo sapiens
Source: Human Phenotype Ontology gene annotations

Genes with this phenotype in their diseases (45):
- ADAM17 (ADAM metallopeptidase domain 17): Neonatal erythroderma-autoinflammation-inflammatory bowel disease syndrome (ORPHA:294023, frequent)
- CARD14 (caspase recruitment domain family member 14): psoriasis 2 (OMIM:602723)
- CARMIL2 (capping protein regulator and myosin 1 linker 2): severe combined immunodeficiency due to CARMIL2 deficiency (OMIM:618131, 3/6)
- CAST (calpastatin): peeling skin-leukonuchia-acral punctate keratoses-cheilitis-knuckle pads syndrome (OMIM:616295, 4/4)
- CDSN (corneodesmosin): Hypotrichosis simplex of the scalp (ORPHA:90368, occasional); peeling skin syndrome 1 (OMIM:270300, 4/4)
- CSTA (cystatin A): peeling skin syndrome 4 (OMIM:607936); Acral peeling skin syndrome (ORPHA:263534, frequent)
- DCAF17 (DDB1 and CUL4 associated factor 17): Woodhouse-Sakati syndrome (ORPHA:3464, occasional)
- DCLRE1C (DNA cross-link repair 1C): Omenn syndrome (OMIM:603554, 2/2)
- DONSON (DNA replication fork stabilization factor DONSON): Meier-Gorlin syndrome 10 (OMIM:621528, 1/1)
- EBP (EBP cholestenol delta-isomerase): X-linked dominant chondrodysplasia punctata (ORPHA:35173, frequent)
- ELOVL4 (ELOVL fatty acid elongase 4): ichthyosis, spastic quadriplegia, and impaired intellectual development (OMIM:614457, 2/2)
- FLG2 (filaggrin 2): peeling skin syndrome 6 (OMIM:618084, 3/3)
- GJA1 (gap junction protein alpha 1): Autosomal dominant palmoplantar keratoderma and congenital alopecia (ORPHA:1010, occasional)
- GJB2 (gap junction protein beta 2): KID syndrome (ORPHA:477, frequent)
- GJB6 (gap junction protein beta 6): KID syndrome (ORPHA:477, frequent)
- GNB2 (G protein subunit beta 2): neurodevelopmental disorder with hypotonia and dysmorphic facies (OMIM:619503, 1/12)
- IL2RA (interleukin 2 receptor subunit alpha): immunodeficiency due to CD25 deficiency (OMIM:606367, 1/1)
- KIF11 (kinesin family member 11): Microcephaly-chorioretinopathy-lymphedema syndrome (ORPHA:2526, occasional)
- KIT (KIT proto-oncogene, receptor tyrosine kinase): Cutaneous mastocytoma (ORPHA:79455, occasional)
- KLK11 (kallikrein related peptidase 11): ichthyosis with erythrokeratoderma (OMIM:620507)
- KRT1 (keratin 1): Annular Epidermolytic Ichthyosis 2 (OMIM:620148, 4/4); epidermolytic ichthyosis (OMIM:113800); KRT1-related diffuse nonepidermolytic keratoderma (ORPHA:530838, occasional)
- KRT10 (keratin 10): ichthyosis, annular epidermolytic 1 (OMIM:607602, 1/2); congenital reticular ichthyosiform erythroderma (OMIM:609165, 7/7)
- KRT74 (keratin 74): Hypotrichosis simplex of the scalp (ORPHA:90368, occasional)
- LDHA (lactate dehydrogenase A): Glycogen storage disease due to lactate dehydrogenase M-subunit deficiency (ORPHA:284426, frequent)
- LMNA (lamin A/C): Restrictive dermopathy (ORPHA:1662, very frequent)
- MBTPS2 (membrane bound transcription factor peptidase, site 2): IFAP syndrome 1, with or without BRESHECK syndrome (OMIM:308205)
- MPDU1 (mannose-P-dolichol utilization defect 1): MPDU1-congenital disorder of glycosylation (OMIM:609180); MPDU1-CDG (ORPHA:79323, occasional)
- MPV17 (mitochondrial inner membrane protein MPV17): mitochondrial DNA depletion syndrome 6 (hepatocerebral type) (OMIM:256810, 1/1)
- NIPAL4 (NIPA like domain containing 4): autosomal recessive congenital ichthyosis 6 (OMIM:612281)
- OSMR (oncostatin M receptor): amyloidosis, primary localized cutaneous, 1 (OMIM:105250)
- PKP1 (plakophilin 1): epidermolysis bullosa simplex due to plakophilin deficiency (OMIM:604536, 1/1); Ectodermal dysplasia-skin fragility syndrome (ORPHA:158668, frequent)
- PPP2R3C (protein phosphatase 2 regulatory subunit B''gamma): gonadal dysgenesis, dysmorphic facies, retinal dystrophy, and myopathy (OMIM:618419, 4/4)
- RAG1 (recombination activating 1): Omenn syndrome (OMIM:603554, 2/2)
- RAG2 (recombination activating 2): Omenn syndrome (OMIM:603554, 2/2)
- RASA1 (RAS p21 protein activator 1): Parkes Weber syndrome (ORPHA:90307, occasional)
- RECQL (RecQ like helicase): RECON progeroid syndrome (OMIM:620370, 1/3)
- RNF168 (ring finger protein 168): RIDDLE syndrome (ORPHA:420741, occasional)
- SAMHD1 (SAM and HD domain containing deoxynucleoside triphosphate triphosphohydrolase 1): Aicardi-Goutieres syndrome 5 (OMIM:612952)
- SASH1 (SAM and SH3 domain containing 1): pigmentation defects-palmoplantar keratoderma-skin carcinoma syndrome (OMIM:618373, 1/2)
- SERPINB8 (serpin family B member 8): peeling skin syndrome 5 (OMIM:617115, 7/7)
- SPINK5 (serine peptidase inhibitor Kazal type 5): Netherton syndrome (OMIM:256500, 12/12)
- SULT2B1 (sulfotransferase family 2B member 1): ichthyosis, congenital, autosomal recessive 14 (OMIM:617571, 6/6)
- TGM1 (transglutaminase 1): Bathing suit ichthyosis (ORPHA:100976, very frequent)
- TGM5 (transglutaminase 5): Acral peeling skin syndrome (ORPHA:263534, frequent); acral peeling skin syndrome (OMIM:609796, 6/6)
- ZMPSTE24 (zinc metallopeptidase STE24): Restrictive dermopathy (ORPHA:1662, very frequent); restrictive dermopathy 1 (OMIM:275210, 1/1)

Genes in whose patients this phenotype was looked for and not seen (1):
- KRT1 : ichthyosis hystrix of Curth-Macklin (OMIM:146590, 0/5)

Further genes annotated to more specific terms (13):
ABCA12, ALOX12B, ALOXE3, ASPRV1, CASP14, CYP4F22, DSP, IL7R, LIPN, LORICRIN, LRBA, RIGI, SDR9C7

Phenotype: Scaling skin
Refers to the loss of the outer layer of the epidermis in large, scale-like flakes.
Identifier: HP:0040189
Synonyms: Desquamation; flaking skin; peeling skin; Scaly skin
Parent terms: is a Abnormal epidermal morphology
Child terms with annotated genes: Palmoplantar scaling skin (4); Scaling skin on fingertip (1); Psoriasiform lesion (5); Generalized scaling (11); Eyebrow scaling skin (11); White scaling skin (3)
